Organism: Homo sapiens
Source: miEAA, miRTarBase mature

microRNAs (1):
- hsa-miR-124-3p

microRNA set: TUBA3D
